PMID26924192-Compound-102
Homo sapiens, DGIdb

Targets (4):
- BRD4 (bromodomain containing 4): TTD
- BRD2 (bromodomain containing 2): TTD
- BRD3 (bromodomain containing 3): TTD
- BRDT (bromodomain testis associated): TTD
